positive regulation of protein catabolic process (GO:0045732)
Mus musculus, miEAA, GO Annotations indirect mature

microRNAs (130):
- mmu-let-7i-5p
- mmu-miR-9-5p
- mmu-miR-181a-5p
- mmu-let-7b-5p
- mmu-miR-696
- mmu-miR-466o-3p
- mmu-miR-3064-5p
- mmu-miR-136-5p
- mmu-miR-181c-3p
- mmu-miR-666-3p
- mmu-miR-539-3p
- mmu-miR-466k
- mmu-miR-466q
- mmu-miR-667-3p
- mmu-miR-494-3p
- mmu-miR-673-5p
- mmu-miR-381-3p
- mmu-miR-24-3p
- mmu-miR-24-2-5p
- mmu-miR-1264-3p
- mmu-miR-466f
- mmu-miR-20b-5p
- mmu-miR-23a-3p
- mmu-miR-27b-3p
- mmu-miR-495-3p
- mmu-miR-98-5p
- mmu-miR-590-3p
- mmu-miR-106a-5p
- mmu-let-7f-5p
- mmu-miR-222-3p
- mmu-miR-125b-5p
- mmu-miR-30c-5p
- mmu-let-7g-5p
- mmu-miR-124-5p
- mmu-miR-29b-3p
- mmu-miR-3085-3p
- mmu-miR-330-5p
- mmu-miR-30b-5p
- mmu-miR-223-3p
- mmu-miR-93-5p
- mmu-miR-1961
- mmu-miR-7b-5p
- mmu-miR-425-5p
- mmu-miR-1894-3p
- mmu-miR-669f-3p
- mmu-miR-205-5p
- mmu-miR-129-5p
- mmu-miR-340-5p
- mmu-miR-709
- mmu-miR-27a-3p
- mmu-miR-669c-3p
- mmu-miR-143-5p
- mmu-miR-19a-3p
- mmu-miR-326-3p
- mmu-miR-296-3p
- mmu-miR-466d-5p
- mmu-miR-27a-5p
- mmu-miR-20a-5p
- mmu-miR-122-5p
- mmu-miR-26a-5p
- mmu-miR-362-3p
- mmu-miR-466f-3p
- mmu-let-7d-5p
- mmu-miR-338-3p
- mmu-miR-202-5p
- mmu-miR-106b-5p
- mmu-miR-155-5p
- mmu-miR-301b-3p
- mmu-miR-466i-5p
- mmu-miR-677-5p
- mmu-miR-146a-5p
- mmu-miR-694
- mmu-miR-329-3p
- mmu-miR-298-5p
- mmu-miR-338-5p
- mmu-miR-92a-3p
- mmu-miR-3572-3p
- mmu-miR-343
- mmu-miR-30a-5p
- mmu-miR-335-3p
- mmu-miR-145a-5p
- mmu-miR-582-3p
- mmu-miR-384-5p
- mmu-miR-128-3p
- mmu-miR-466m-3p
- mmu-miR-202-3p
- mmu-miR-124-3p
- mmu-miR-17-5p
- mmu-miR-486a-5p
- mmu-miR-712-5p
- mmu-let-7a-5p
- mmu-miR-466l-3p
- mmu-miR-15a-5p
- mmu-miR-3473c
- mmu-miR-377-3p
- mmu-miR-5126
- mmu-miR-758-3p
- mmu-miR-466l-5p
- mmu-miR-224-5p
- mmu-let-7c-5p
- mmu-miR-3106-5p
- mmu-miR-19b-3p
- mmu-miR-297a-5p
- mmu-miR-207
- mmu-miR-30d-5p
- mmu-miR-5101
- mmu-let-7e-5p
- mmu-miR-344-3p
- mmu-miR-143-3p
- mmu-miR-873a-5p
- mmu-miR-206-3p
- mmu-miR-139-5p
- mmu-miR-706
- mmu-miR-324-3p
- mmu-miR-1897-5p
- mmu-miR-5098
- mmu-miR-539-5p
- mmu-miR-541-5p
- mmu-miR-1912-3p
- mmu-miR-149-5p
- mmu-miR-669c-5p
- mmu-miR-1192
- mmu-miR-3969
- mmu-miR-1a-3p
- mmu-miR-467f
- mmu-miR-362-5p
- mmu-miR-351-5p
- mmu-miR-34b-5p
- mmu-miR-489-3p
- mmu-miR-30e-5p
